# SUPRAMOLECULAR COMPLEX

Organism: Homo sapiens
Source: Enrichr library COMPARTMENTS Curated 2025
Set type: proteins located in a subcellular compartment
Resource: https://compartments.jensenlab.org/Search

Genes (966):
NEFL, ZFP36L1, EML3, RYR2, AIF1, BUB3, FSD1, INCENP, CENPM, SMN1, EDC3, TDRKH, NUFIP2, RADIL, MYH1, BIN1, NES, MYH3, CCDC57, KIF19, COL5A2, ZWINT, LARP4B, TUBG1, CENPV,
HNRNPL, DIAPH2, TNNT3, ZC3H12B, SERPINB1, ACTBL2, ATXN2L, PBRM1, KRT6C, DISC1, CKAP5, KIF6, CLIP1, KCNE1, RMDN3, HENMT1, MYOM1, CENPF, SSNA1, RMDN2, MYOZ3, COL11A1, LRPPRC, SYNM, EIF3B,
DIAPH1, DNM1, KIF4A, DCXR, AHNAK2, MYL9, RBPMS, KIF1B, DDX3X, CCT3, SCN8A, TUBB, MICAL2, PCNX4, CIMIP2C, TNNC2, DAZAP2, HAUS4, KNTC1, SYNPO, PVALEF, MYL2, PRP4K, NUF2, MYO18A,
SHROOM4, NEFH, FBLN1, KIF21B, SLC8A1, CENPK, PDLIM7, LSM1, EFHC2, CHMP1A, MID2, METAP1, CACNA1S, PARVB, TUT4, HOXD10, ICOSLG, KLHL41, TWF2, MYH6, CIMIP2B, HELZ2, SMC1A, MAP9, CHMP2A,
PARP4, TUBA3C, SPTBN4, NANOS3, STAU1, BOD1, SUMO1, MYL4, KNL1, TUBA1B, ZW10, ITGB3BP, POLR2G, MYH11, TUBGCP2, HAUS6, ACTN3, KIF20A, BFSP2, TUBA4A, WTIP, G3BP2, MYO18B, CALM2, KIF13B,
FLNA, PRPH2, LSM2, ANKRD1, CASQ2, CAPN6, CLIP3, ACTG2, EIF2S1, LSM6, FHL5, MYOZ1, BTBD2, ENKUR, COL8A1, SCO1, TNNI1, KIF15, TRIM21, VCP, CENPC, PATL1, ACTL8, HID1, TUBD1,
DNAJB6, KIF18B, CFAP161, TNRC6B, TNRC6C, POTEE, PAN3, PIWIL4, PINX1, UPP2, KIF17, DDX19A, SNCAIP, KY, APOBEC3G, KIF25, ENKD1, TUBB6, POF1B, EIF4E, KANSL1, DYNC1I1, DPP9, CLTC, SPAG8,
SAMD4A, SORBS2, BARD1, MYZAP, SPACA9, KRT13, SQSTM1, PNRC2, ANKRD34A, KIF16B, MYH14, TEKT3, LIMA1, KLHL22, MFAP1, SCO2, ATP2B4, ROCK1, FASTKD4, KCNN2, CTSG, SYNE1, PLS3, KLHL21, KRT9,
MCRIP1, EIF4G1, AGO1, RAB3D, SMARCC2, CDK2AP2, SS18L1, CCSAP, CCT5, PRKAA2, IGF2BP2, HAUS2, COL3A1, CENPP, CAPN3, NEB, ANAPC16, MAPRE2, TRIM63, KRT76, COL5A1, FGF13, SCN5A, GIGYF2, PPP6R2,
NCKIPSD, RPL28, PLK3, AGO3, FASTKD3, TNNT1, KIF22, ACTC1, SLC4A1, GARRE1, COL1A2, DRC4, ACKR2, CHTOP, SUMO2, TBCE, LRRC10, KRT4, ADAMTSL5, DYRK3, TUBG2, KIF23, TNNI3, CENPS-CORT, FASTK,
TRIM54, ATXN2, TMOD2, CSRP1, KIF21A, G3BP1, KRT74, EFHC1, DSN1, CLMP, KRT85, MFAP5, KRT17, HELZ, MAP10, LRWD1, NEK2, CNOT2, CACNA1C, PALLD, SYNE2, REEP1, KRT83, RCSD1, SPAG5,
RPL6, TUBE1, TTR, CNOT9, NBDY, SCN1A, THSD4, CSRP2, TMOD4, ADAMTS10, MFAP2, SIRT2, TCP1, EIF4E2, LIMD1, CCT7, PABPC5, CASQ1, SMTNL1, COL5A3, GRSF1, CORO1A, DCDC2B, SPC24, PUM2,
EZR, APOBEC3B, KATNAL1, TRIM71, RPUSD4, RYR1, WIPF1, KIF5B, PSTPIP2, FAM110A, NOL6, FKBP1A, CAMSAP1, CCT4, KRT73, NYNRIN, ELAVL1, DIAPH3, SHTN1, CASP1, IGFN1, MBNL1, NDRG1, TNRC6A, FHDC1,
DDX6, PIWIL3, GHR, COL4A2, SSB, ARL6, SYNC, DCTN2, MYL7, MYL1, SRI, EPPK1, PLK1, CALM1, QKI, CDK1, TUBGCP3, MISP, HDAC6, OBSL1, FMNL3, PSEN2, RBM20, ERLN, KATNB1,
KIF9, EFHB, RHOQ, MAP1LC3C, SNCA, MTCL2, MYH2, MACF1, KATNAL2, SAXO2, HNRNPK, NOS1AP, PHF2, CENPT, UBAP2, NFKBIZ, MAP1B, TPR, ZC3H12A, SMARCD1, CARHSP1, MAP1S, KRT6A, MAP6, LDLRAP1,
CAPRIN1, CNOT8, LOC112694756, PIWIL1, TUBB8B, DYNC1H1, EFEMP2, CFAP144, DNAJB4, ATP2A1, POLI, CEP57, TUBB3, MYBPH, SPOUT1, GAS7, LSM4, CDK5RAP2, SVIL, MFAP4, TDRD6, ACTL6A, GTSE1, CNOT7, MARK4,
DDX19B, KRT81, COL4A4, HJURP, MEAF6, PYROXD1, PIWIL2, CLDN11, KRT78, FBN1, POTEI, POTEJ, LSM3, DYNC1I2, KPNB1, KIF27, SELENOS, CHMP6, MYOT, MAEL, GRB7, KRT77, MICAL1, CCT2, CFAP210,
DYNC1LI1, FHL2, SCN3B, RMDN1, YTHDC2, PLK2, TUBB4A, DHX36, SMN2, KAT5, KRT14, DDX3Y, PLEC, CDC42, CHAMP1, AGO2, APOBEC3F, MTA1, CENPE, COL2A1, VCL, RPS4X, YBX1, DMD, EML4,
PRC1, MAPRE3, CACNA1D, DDX28, KIF2B, CENPQ, DNM2, YTHDF3, MYL6B, PROC, WAS, MYH15, LARP1, TDRD9, FLNC, TEKT1, MEX3B, SNPH, SAMD4B, TUBB8, COL28A1, MYH4, EXD1, EIF4A1, KRT72,
ROCK2, COL4A3, COL4A1, CSNK1D, RC3H2, GAS2, RC3H1, COL1A1, CCNB1, ANK3, GABPB1, ACTN2, AVIL, TWF1, PABPC1L2B, MAP6D1, PSMC3, UPF2, KRT19, RPUSD3, MYH7, IQGAP2, FKBP1B, COL6A1, KIF14,
MYBPC2, KIF18A, MAP3K11, KRT36, GJB6, SMARCD2, PDE4DIP, RNF135, TPT1, SAA2, NPPC, SHFL, ITGB1BP2, SPRY2, RBPMS2, SYMPK, CNOT3, DDX25, STUB1, MYL12B, TIA1, TUBB2A, MYO9B, HAUS5, MYH8,
TMOD1, APOBEC3D, CFAP126, TCHP, LMOD2, PSMC2, COL7A1, TOGARAM2, AURKC, NDC80, ZWILCH, UHMK1, TDRD5, SOCS1, KRT82, TEX14, MEFV, CUL3, SYNPO2, PPP1R12A, DCDC2, DCP1B, HAUS8, INF2, IGF2BP3,
RBM4, UNC13D, FASTKD2, HLA-DRB1, KIF11, ABRA, MYL3, MAPRE1, PUM1, TUBAL3, MYO1B, BIRC5, CELF1, OBSCN, NDEL1, EDC4, SARM1, KHNYN, PDE4B, SKA1, TNNT2, KRT2, PDLIM1, KIF7, REEP4,
SMG1, CDK9, LIN28A, CLASP2, EID1, KRT1, PSMA6, KRT31, PSEN1, CLIP2, TRIM5, TDRD7, CSRP3, CIRBP, DHX30, KIFC2, CLIP4, SLC39A2, YTHDF1, MYH13, TPM3, BCL10, IGF2BP1, GGPS1, DCP2,
TLK2, FXR1, KNSTRN, CFL2, SUGT1, SMARCA4, MYBPC1, CORO1B, LMOD3, TBCD, DYNLT1, SRPRB, MYH7B, KRT75, DST, CCT8, KLHL40, TEKT2, BRD7, PAFAH1B1, CMA1, BMAL1, CFAP20, FLNB, CHMP4B,
KRT84, KRT15, KIF3B, ZC3H12D, PKP1, PMF1-BGLAP, ACTN1, KRT10, KIF24, NDE1, PRICKLE4, FRG1, POLG2, AURKB, CHMP4C, KRT16, SERP1, CRHBP, AGO4, KIF3C, TTK, IFT70A, PACRG, FXR2, TCP11L1,
AKNA, VIM, KIF3A, PNN, CDK5R1, HAUS1, ARHGAP18, DLG1, PHF10, MYBPC3, TPM4, NME7, DCTN1, ASB2, MYO6, HNRNPU, TTLL1, RASSF2, CFAP45, MAD2L1, MAPT, ENDOV, CENPX, CHMP7, CHMP2B,
CDT1, SEPTIN9, KRT20, TOP1, EIF4EBP2, ANKRD34C, CIMAP1A, AURKA, CHMP5, DNM1L, HIPK2, MOV10, FAM161A, NCKAP5L, ARID2, AJUBA, PDLIM3, TAF5L, TRUB2, GPATCH11, TRAPPC12, PNRC1, SARNP, ACTN4, TNNI2,
KRT71, PDLIM4, COL4A5, KRT86, CENPO, POTEF, ARHGEF2, CFAP53, TDRD1, APOBEC3H, SPEF1, ACTL6B, TPM2, CDC20, IQGAP1, POLR2M, SKA2, CENPL, ACTG1, KRT80, CENPU, PPP1R12B, CEP162, TUBA3E, CEP295,
DIS3L2, ANK2, MAD1L1, SMARCB1, DCDC2C, DDX4, RYR3, TUBB4B, ZFP36, RPTOR, MYLK2, ASPM, TMOD3, AMOT, LTBP1, RPS6, COL10A1, SHB, DES, PPP2R5A, INA, KRT79, CIMAP1D, EIF4ENIF1, RTN2,
AHNAK, CCT6A, TBCC, ARHGAP6, BMP10, NEXN, FAM184A, KIFC1, DCP1A, TSTD1, VMAC, BUB1B, IFT70B, ASZ1, ARHGEF25, SGO1, COL6A3, TUBA3D, SMARCC1, MEIKIN, FASTKD5, KRT5, YTHDF2, CNOT1, SYNPO2L,
SPC25, NLRP4, TUBB2B, CFAP52, LMOD1, KIF1C, ZNF804A, ACTL9, NUMA1, DNAJC5, SIMC1, ZNFX1, PYCARD, MNS1, MOV10L1, RPLP0, GPER1, KIF5A, HABP4, SMPX, CYP2A6, OGFOD1, PABPC1, MARK2, TUBA4B,
EML1, FAM161B, CALM3, CENPI, SNRPG, KRT7, KIF12, TEKT4, BFSP1, KIF20B, REEP2, PCBP1, APOBEC3C, FLG, ARL3, DYNLL1, ZNF207, PABPC1L2A, GFAP, KRT3, DCPS, USP3, HSF1, FBXW11, DHX9,
PATL2, TUBA1A, TRIM55, KRT18, SLC1A4, MYOM2, MX2, MYO9A, TPM1, CENPN, SGO2, FBXO28, MED12, MX1, NANOS2, SAXO1, TUBA1C, TIAL1, ZNF276, STAU2, DMTN, DDX1, LMNA, PDLIM2, HRC,
PABPC4L, HAUS7, GRAMD2B, SMARCE1, FLACC1, KRT25, AFAP1, MCRIP2, TTL, MCC, SCTR, MEX3A, MPG, DNM3, LMNTD2, ODF1, RIBC2, XPO1, NCKAP5, LOC102723996, MYPN, TMEM214, NEFM, MYL11, ZFAND1,
CCDC66, CTSH, RNF103-CHMP3, AICDA, CAMSAP2, TRIM25, MAP2K2, PKN1, RNASE1, TMEM232, PGM5, POLDIP3, COL11A2, DLGAP2, ARFGEF2, LUM, MYH9, MATCAP1, LSM14A, CLASP1, MYH10, REEP3, ANKRD34B, DYNC2H1, CENPW,
TCAP, TOGARAM1, HAUS3, LSM14B, SYBU, LRRC27, PABPC3, CFAP77, ADPRHL1, LARP1B, FBN2, SPDL1, FMR1, PKP2, TUBA8, PSMA2, RBFOX1, CLOCK, ODAM, KIF2C, LIG4, KRT6B, KIF5C, PSMA4, BCAS3,
BTBD1, KIF13A, CHMP1B, COL4A6, MYOZ2, ANK1, ACTA1, LUZP1, LTBP4, APOBEC3A_B, PDLIM5, PABPC1L, KIF1A, MAP4, RNF4, BEX4, SKA3, GAS2L3, RNF138, TBCB, FASTKD1, LDB3, PABPC4, PSTPIP1, NEBL,
TOX4, SNRPB2, PLS1, SLC25A23, MTBP, BUB1, KRT8, MYOM3, MIS12, ANG, MYL5, CENPH, PMS2, MYBPHL, MTCL1, ZC3H12C
